microRNA set: NAA10
Species: Homo sapiens
Database: miEAA, NPInter mature

microRNAs (15):
- hsa-miR-125a-3p
- hsa-miR-125b-5p
- hsa-miR-139-3p
- hsa-miR-185-3p
- hsa-miR-186-3p
- hsa-miR-204-3p
- hsa-miR-211-3p
- hsa-miR-331-3p
- hsa-miR-339-5p
- hsa-miR-34b-3p
- hsa-miR-370-3p
- hsa-miR-4306
- hsa-miR-4458
- hsa-miR-449c-3p
- hsa-miR-4644
